mesonephric duct morphogenesis
Macaca mulatta, Gene Ontology annotations

The process in which the anatomical structures of the mesonephric duct are generated and organized. A mesonephric duct is a tube drains the mesonephros.

Identifier: GO:0072180
Parent terms: is a mesonephric tubule morphogenesis; is a nephric duct morphogenesis; part of mesonephric duct development
Aspect: biological process
Evidence codes: IEA electronic annotation

Genes annotated directly (1):
- OSR1 (odd-skipped related transcription factor 1): involved in, IEA
